# negative regulation of canonical Wnt signaling pathway involved in cardiac muscle cell fate commitment (GO:1901296)

Organism: Mus musculus
Source: miEAA, GO Annotations indirect mature

microRNAs (4):
mmu-miR-741-3p mmu-miR-185-5p mmu-miR-3473a mmu-miR-882
